ZNF792 (Homo sapiens): relations recorded in MSigDB transcription factor motif sets

ZNF792 has its expression controlled by ESR1; HNF4A.